positive regulation of endothelial cell chemotaxis to fibroblast growth factor
Mus musculus, Gene Ontology annotations

Any process that activates or increases the frequency, rate or extent of endothelial cell chemotaxis to fibroblast growth factor.

Identifier: GO:2000546
Parent terms: is a positive regulation of cell chemotaxis to fibroblast growth factor; is a regulation of endothelial cell chemotaxis to fibroblast growth factor; is a positive regulation of endothelial cell chemotaxis
Regulates: positively regulates endothelial cell chemotaxis to fibroblast growth factor
Aspect: biological process
Evidence codes: IEA electronic annotation; ISO sequence orthology

Genes annotated directly (3):
- Fgf2 (fibroblast growth factor 2): involved in, IEA; ISO
- Fgf18 (fibroblast growth factor 18): involved in, IEA; ISO
- Fgf16 (fibroblast growth factor 16): involved in, IEA; ISO
